Organism: Caenorhabditis elegans
Source: Gene Ontology annotations
Aspect: molecular function
Evidence codes: IEA electronic annotation

Genes annotated directly (3):
- pkg-2 (Protein kinase domain-containing protein;cGMP-dependent protein kinase): enables, IEA
- kin-1 (cAMP-dependent protein kinase catalytic subunit): enables, IEA
- F47F2.1 (cAMP-dependent protein kinase, catalytic subunit-like): enables, IEA

Further genes annotated to more specific terms (1):
- egl-4 (cGMP-dependent protein kinase;cGMP-dependent protein kinase egl-4)

GO term: cyclic nucleotide-dependent protein kinase activity
cNMP-dependent catalysis of the reaction: ATP + a protein = ADP + a phosphoprotein.
Identifier: GO:0004690
Parent terms: is a protein serine/threonine kinase activity
Child terms with annotated genes: cAMP-dependent protein kinase activity (2); cGMP-dependent protein kinase activity (2)
